Organism: Homo sapiens
Source: Enrichr library BioPlex 2017
Set type: proteins that physically interact with the named protein or belong to its complex
Resource: http://bioplex.hms.harvard.edu/

Genes (21):
ARHGAP25, BSG, CCL22, CD79B, CDH13, CDK13, CEP170, CTDSP1, DCAF15, DCTN1, DEF8, DKKL1, FRMD1, GRPR, IL1R2, LAMP3, NCR3LG1, P2RX2, PLA2G10, RAB2B, SLAMF1

Gene list: DSTYK
